microRNA set: positive regulation of leukocyte chemotaxis (GO:0002690)
Species: Homo sapiens
Database: miEAA, GO Annotations indirect mature

microRNAs (303):
hsa-let-7a-5p, hsa-let-7b-5p, hsa-let-7c-3p, hsa-let-7c-5p, hsa-let-7d-5p, hsa-let-7e-5p, hsa-let-7f-5p, hsa-let-7g-5p, hsa-let-7i-5p, hsa-miR-1-3p, hsa-miR-106a-5p, hsa-miR-106b-5p, hsa-miR-107, hsa-miR-1184, hsa-miR-1207-5p, hsa-miR-122-5p, hsa-miR-1224-3p, hsa-miR-1229-3p, hsa-miR-124-3p, hsa-miR-125a-3p, hsa-miR-125b-5p, hsa-miR-126-5p, hsa-miR-1266-3p, hsa-miR-1277-3p, hsa-miR-1277-5p,
hsa-miR-1281, hsa-miR-129-5p, hsa-miR-1292-3p, hsa-miR-1297, hsa-miR-1304-3p, hsa-miR-1307-3p, hsa-miR-130a-3p, hsa-miR-130a-5p, hsa-miR-130b-3p, hsa-miR-1323, hsa-miR-1324, hsa-miR-1343-5p, hsa-miR-136-5p, hsa-miR-142-3p, hsa-miR-145-5p, hsa-miR-146a-5p, hsa-miR-146b-5p, hsa-miR-149-5p, hsa-miR-150-5p, hsa-miR-152-3p, hsa-miR-1537-3p, hsa-miR-155-5p, hsa-miR-17-5p, hsa-miR-181a-5p, hsa-miR-181b-5p,
hsa-miR-181c-5p, hsa-miR-181d-5p, hsa-miR-185-3p, hsa-miR-186-3p, hsa-miR-190a-3p, hsa-miR-1915-3p, hsa-miR-192-5p, hsa-miR-202-3p, hsa-miR-203a-3p, hsa-miR-205-3p, hsa-miR-2052, hsa-miR-20a-5p, hsa-miR-20b-5p, hsa-miR-212-5p, hsa-miR-215-5p, hsa-miR-218-5p, hsa-miR-219a-1-3p, hsa-miR-221-5p, hsa-miR-223-3p, hsa-miR-223-5p, hsa-miR-23a-3p, hsa-miR-23b-3p, hsa-miR-23c, hsa-miR-24-3p, hsa-miR-26a-5p,
hsa-miR-26b-5p, hsa-miR-301a-3p, hsa-miR-301b-3p, hsa-miR-302a-3p, hsa-miR-302b-3p, hsa-miR-302c-3p, hsa-miR-302d-3p, hsa-miR-302e, hsa-miR-3064-5p, hsa-miR-3126-5p, hsa-miR-3135b, hsa-miR-3150a-3p, hsa-miR-3151-5p, hsa-miR-3166, hsa-miR-3175, hsa-miR-3183, hsa-miR-3190-5p, hsa-miR-3191-5p, hsa-miR-320a-3p, hsa-miR-320b, hsa-miR-320c, hsa-miR-320d, hsa-miR-329-3p, hsa-miR-331-5p, hsa-miR-335-3p,
hsa-miR-335-5p, hsa-miR-338-3p, hsa-miR-34a-5p, hsa-miR-34b-3p, hsa-miR-34c-5p, hsa-miR-3606-3p, hsa-miR-3619-3p, hsa-miR-362-3p, hsa-miR-3652, hsa-miR-365a-3p, hsa-miR-3666, hsa-miR-367-5p, hsa-miR-3691-3p, hsa-miR-3714, hsa-miR-372-3p, hsa-miR-373-3p, hsa-miR-3941, hsa-miR-410-3p, hsa-miR-4253, hsa-miR-4262, hsa-miR-4278, hsa-miR-4279, hsa-miR-4282, hsa-miR-4283, hsa-miR-4284,
hsa-miR-4295, hsa-miR-4297, hsa-miR-4330, hsa-miR-4418, hsa-miR-4423-5p, hsa-miR-4429, hsa-miR-4430, hsa-miR-4438, hsa-miR-4456, hsa-miR-4458, hsa-miR-4465, hsa-miR-4468, hsa-miR-4489, hsa-miR-4492, hsa-miR-4495, hsa-miR-4498, hsa-miR-4500, hsa-miR-4505, hsa-miR-451a, hsa-miR-4529-5p, hsa-miR-454-3p, hsa-miR-4638-5p, hsa-miR-4651, hsa-miR-466, hsa-miR-4667-5p,
hsa-miR-4668-3p, hsa-miR-4672, hsa-miR-4678, hsa-miR-4695-3p, hsa-miR-4700-5p, hsa-miR-4701-5p, hsa-miR-4722-3p, hsa-miR-4723-3p, hsa-miR-4726-3p, hsa-miR-4727-5p, hsa-miR-4731-5p, hsa-miR-4738-3p, hsa-miR-4753-3p, hsa-miR-4757-5p, hsa-miR-4761-3p, hsa-miR-4763-3p, hsa-miR-4763-5p, hsa-miR-4768-5p, hsa-miR-4769-3p, hsa-miR-4793-5p, hsa-miR-4795-3p, hsa-miR-483-3p, hsa-miR-495-3p, hsa-miR-5001-5p, hsa-miR-5011-5p,
hsa-miR-504-3p, hsa-miR-5089-5p, hsa-miR-509-3-5p, hsa-miR-509-5p, hsa-miR-510-3p, hsa-miR-511-3p, hsa-miR-512-3p, hsa-miR-513a-3p, hsa-miR-513c-3p, hsa-miR-515-5p, hsa-miR-5193, hsa-miR-5195-3p, hsa-miR-5197-5p, hsa-miR-519d-3p, hsa-miR-519d-5p, hsa-miR-519e-5p, hsa-miR-520a-3p, hsa-miR-520b-3p, hsa-miR-520c-3p, hsa-miR-520d-3p, hsa-miR-520e-3p, hsa-miR-520g-3p, hsa-miR-520h, hsa-miR-526b-3p, hsa-miR-541-3p,
hsa-miR-548ae-3p, hsa-miR-548ah-3p, hsa-miR-548aj-3p, hsa-miR-548am-3p, hsa-miR-548aq-3p, hsa-miR-548at-3p, hsa-miR-548ay-3p, hsa-miR-548j-3p, hsa-miR-548o-3p, hsa-miR-548x-3p, hsa-miR-5580-5p, hsa-miR-5581-5p, hsa-miR-5582-3p, hsa-miR-5589-5p, hsa-miR-5680, hsa-miR-5688, hsa-miR-5695, hsa-miR-5697, hsa-miR-570-3p, hsa-miR-5787, hsa-miR-588, hsa-miR-603, hsa-miR-605-3p, hsa-miR-605-5p, hsa-miR-608,
hsa-miR-6132, hsa-miR-619-5p, hsa-miR-630, hsa-miR-640, hsa-miR-649, hsa-miR-6501-5p, hsa-miR-6504-3p, hsa-miR-6504-5p, hsa-miR-6506-5p, hsa-miR-6509-5p, hsa-miR-6514-3p, hsa-miR-653-5p, hsa-miR-654-5p, hsa-miR-660-3p, hsa-miR-6722-5p, hsa-miR-6727-3p, hsa-miR-6728-3p, hsa-miR-6731-3p, hsa-miR-6740-3p, hsa-miR-6741-3p, hsa-miR-6744-3p, hsa-miR-6747-3p, hsa-miR-6756-5p, hsa-miR-6763-5p, hsa-miR-6764-5p,
hsa-miR-6766-5p, hsa-miR-6769a-5p, hsa-miR-6769b-3p, hsa-miR-6769b-5p, hsa-miR-6778-3p, hsa-miR-6779-3p, hsa-miR-6782-5p, hsa-miR-6789-5p, hsa-miR-6790-3p, hsa-miR-6807-5p, hsa-miR-6808-5p, hsa-miR-6809-3p, hsa-miR-6813-3p, hsa-miR-6817-5p, hsa-miR-6819-3p, hsa-miR-6821-3p, hsa-miR-6824-5p, hsa-miR-6825-5p, hsa-miR-6833-3p, hsa-miR-6836-5p, hsa-miR-6840-3p, hsa-miR-6842-3p, hsa-miR-6845-3p, hsa-miR-6862-5p, hsa-miR-6873-3p,
hsa-miR-6873-5p, hsa-miR-6875-5p, hsa-miR-6877-3p, hsa-miR-6878-3p, hsa-miR-6880-3p, hsa-miR-6882-5p, hsa-miR-6886-3p, hsa-miR-6890-3p, hsa-miR-6893-5p, hsa-miR-6894-3p, hsa-miR-7111-3p, hsa-miR-7151-3p, hsa-miR-7156-3p, hsa-miR-744-3p, hsa-miR-762, hsa-miR-7845-5p, hsa-miR-8063, hsa-miR-8089, hsa-miR-8485, hsa-miR-9-3p, hsa-miR-9-5p, hsa-miR-92a-2-5p, hsa-miR-92b-3p, hsa-miR-93-5p, hsa-miR-939-5p,
hsa-miR-940, hsa-miR-942-5p, hsa-miR-98-5p
